Foxn2 (forkhead box N2)
Mus musculus, DoRothEA, low-confidence levels D and E

Confidence scale: A (highest, curated) to E (lowest, predicted from motifs or co-expression)

Confidence E, positive mode of regulation (384):
Agpat5, Zeb2, St8sia4, Fpgt, Tnpo1, Tmem65, Rala, Rasal2, Tmx3, Acap2, C1d, Nr3c1, Efcab14, Tmem273, Slc39a10, Stam2, Ppp1r21, Stx7, Styx, Klf8, Fbxl3, Lnpep, Mfap3, Nudt5, Rufy2,
Lmbrd1, Rap2a, Zfr, Strn, Aasdhppt, 9530068E07Rik, Atg4c, Rnf2, Gxylt1, Tbc1d5, Bag4, Exoc6, Zhx1, Dcun1d1, Btnl9, Slk, Jak1, Creb1, Pde4dip, Jkampl, Hipk3, Tmtc1, Kctd3, Derl1, Angpt1,
Dck, Ctdspl2, Ogfrl1, Phf6, Smad2, Stk4, Rwdd4a, Sft2d1, Casd1, Rab3gap2, Poli, Pcsk5, Ppp2r5a, Sgtb, Cabp1, Lnpk, Rab11fip2, Qki, Fhip2a, Ttll7, Fbxo30, Dcaf17, Zfp148, Pggt1b, Prrg1,
Lin54, Cyp7b1, Abi1, Tes3-ps, Frs2, Sp3, Ccdc88a, Lysmd3, Rnf13, Sgpp1, Gnb4, Ccdc82, 4930503L19Rik, Cerkl, Zdhhc17, Hmgb1, Dpy19l4, Csnk1g3, Stxbp3, Spred1, Cnot6, Manea, Cd302, Ppp3r1, Nedd1,
Zbtb41, Mblac2, Naa16, Exoc5, Cltb, Pdk4, Dock10, Hps3, Nup50l, Birc2, Slc38a2, Zfp644, Milr1, Slc30a4, Tfec, Ufm1, Pafah1b2, Elk4, Cdc14a, Mindy2, Gimap8, Mtmr6, Rab8b, Haus3, Appbp2,
Dennd10, Me2, Cyb5r4, Fmr1, Herpud2, Adap2, BC005537, Arhgdib, Sanbr, Pcnx4, Pkn2, Rif1, Mindy3, Atf7ip, Fmnl2, Trak2, Rp2, Vps13c, Snx6, Slc25a43, Slc10a7, Lrif1, Ets1, Vcpip1, Gprin3,
Pten, Fez2, Dennd6a, Pikfyve, Atp2c1, Ankib1, Nudcd1, Epb41l2, Mbnl1, Galnt7, Filip1, Gab3, Map3k2, Smc6, Snx13, Rmnd5a, Arhgap12, Eeig2, Sgcb, Rcsd1, Fndc3a, Kctd12, Ntn4, Dusp11, Uvrag,
Senp7, Gpatch11, Far2, Agtpbp1, Adam10, Evi2a, Erap1, Stk17b, Rock2, Cbfb, Slc25a24, Cgas, Katnal1, Ahr, Supt20, Ptprb, Arfip1, Sike1, Tmem181a, Snap23, Pag1, Fgd4, Tmem68, Eri1, Jkamp,
Itprid2, Rad18, Zc2hc1a, Mier1, Spopl, Cnot4, Zdhhc20, Ebf1, Cbl, Mis18bp1, Dipk2a, Gpr180, Itga4, Acsl4, Cilk1, Xiap, L3mbtl3, Rasa2, Washc4, Fli1, Cept1, Fnip2, Mrtfb, Tmem131, Pcgf5,
Ankrd46, Cdc27, Mtmr2, Abcb10, Acer3, Lipa, Fcho2, Mob1a, Cyp20a1, Mat2b, Cd164, Cpeb2, Hycc1, Rabl3, Tmem106b, Golm2, Reep3, Nxt2, Heatr5a, Qtman, Slc30a1, Arid4a, Ebf3, Fam241a, Gls,
Apaf1, Snx5, Tm6sf1, Tmem267, Hip1, Ddx60, Sdccag8, Lats1, Gabpa, Zdhhc21, Dcp2, Rnft1, Casp8ap2, Arhgap42, Gnptab, Tmc7, Lrrc40, Rock1, Rab14, Wipf1, Tbc1d9, Resf1, Cert1, Calcoco2, Map3k1,
Cep57l1, Slc25a30, Tank, Cep135, Tgfbr2, Bbs10, Prkd3, Smarcad1, Lima1, Septin7, Rnf125, Npl, Asb7, Lbr, Ncoa3, Usp6nl, Far1, Znhit6, Tmem39a, Rhot1, Dnajb14, Tpp2, Pank3, AW549877, Gmfb,
Sos1, Uhmk1, Ptar1, Lpgat1, Tmod3, Sos2, Stt3b, Ano6, Pnrc2, Lrrc8c, Tasor, Arhgap25, Tut7, Man1a, Dcph1, Tnfaip8, Cpox, Frmd3, Rb1, Fchsd2, Myo1b, Atf2, Lmbrd2, Spast, Ube2d1,
Dock11, Pds5a, Tbc1d12, Dse, Klhl9, Kbtbd2, Cyrib, Agps, Rasa1, Aff1, Slc35a5, Cep170, Pik3c2a, Lcorl, Trappc8, Mctp1, Cntrl, Slc25a40, Klhl28, Tram1, Lyst, Eps8, Ing3, Akap11, Ice2,
Crlf3, Synj1, Sp1, Ncoa2, Kif5b, Lpcat2, Cpne8, Tek, Arhgap18, Skap2, Pik3cb, Tmem167, Cep120, Uevld, Snx10, Nup50, Samhd1, Ahctf1, Swap70, 4930579G24Rik, Tmem135, Adgrf5, Gtf2a1, Pik3ca, Rps6ka3,
Phactr2, Odf2l, Cttnbp2nl, Usp33, Mtmr10, Angel2, Gopc, Sp4, Zfp280d
